Organism: Mus musculus
Source: MSigDB 2026.2.Mm, Mammalian Phenotype Ontology

Members (6):
Esrrg, Glrb, Arhgef9, Glra1, Slc6a5, Ndufs4

Set: MP_HYPEREKPLEXIA
disorder characterized by pathologic startle responses, protective reactions to unanticipated, potentially threatening, stimuli of any type, particularly auditory
Exact source: MP:0005604
